Organism: Homo sapiens
Source: Harmonizome dataset COSMIC Cell Line Gene CNV Profiles
Set type: cell line
Association: gene-cell line associations by copy number variation of gene across cell lines
Measurement: copy number variation by microarray

High copy number (30):
XAGE2, SSX7, XAGE1B, SSX8P, USP32P1, ZNF287, CENPV, TNFRSF13B, TRPV2, FAM106C, KRT16P2, UBB, CCDC144A, ZNF624, MIR1288, MPRIP, SNORD49A, SNORD49B, RASD1, NT5M, MED9, FLCN, PLD6, COPS3, PIGL,
NCOR1, ZSWIM7, ADORA2B, TTC19, SNORD65

Low copy number (44):
- MIR1305 (microRNA 1305)
- MGC45800
- TENM3 (teneurin transmembrane protein 3)
- ABCC6 (ATP binding cassette subfamily C member 6)
- BMS1P2 (BMS1 pseudogene 2)
- FAM25C (family with sequence similarity 25 member C)
- LINC00842 (long independently transcribed non-coding RNA 842)
- HNRNPA1P33 (heterogeneous nuclear ribonucleoprotein A1 pseudogene 33)
- AGAP9 (ArfGAP with GTPase domain, ankyrin repeat and PH domain 9)
- NPY4R (neuropeptide Y receptor Y4)
- NOMO3 (NODAL modulator 3)
- MIR3156-3 (microRNA 3156-3)
- GLUD1P2 (glutamate dehydrogenase 1 pseudogene 2)
- SYT15 (synaptotagmin 15)
- ANXA8 (annexin A8)
- GPRIN2 (G protein regulated inducer of neurite outgrowth 2)
- TEKT4P2 (tektin 4 pseudogene 2)
- SHLD2P1 (shieldin complex subunit 2 pseudogene 1)
- CHODL (chondrolectin)
- TMPRSS15 (transmembrane serine protease 15)
- SAMSN1 (SAM domain, SH3 domain and nuclear localization signals 1)
- USP25 (ubiquitin specific peptidase 25)
- MIRLET7C (microRNA let-7c)
- ANKRD20A11P (ankyrin repeat domain 20 family member A11, pseudogene)
- C21orf91 (chromosome 21 open reading frame 91)
- ABCC13 (ATP binding cassette subfamily C member 13 (pseudogene))
- POTED (POTE ankyrin domain family member D)
- MIR99A (microRNA 99a)
- C21orf91-OT1 (C21orf91 overlapping transcript 1)
- BTG3 (BTG anti-proliferation factor 3)
- LINC03147 (long independently transcribed non-coding RNA 3147)
- MIR125B2 (microRNA 125b-2)
- HSPA13 (heat shock protein family A (Hsp70) member 13)
- RBM11 (RNA binding motif protein 11)
- SAMSN1-AS1 (SAMSN1 antisense RNA 1)
- LOC388813
- CXADR (CXADR cell adhesion molecule)
- LINC01549 (long independently transcribed non-coding RNA 1549)
- LIPI (lipase I)
- NRIP1 (nuclear receptor interacting protein 1)
- SNORD74 (small nucleolar RNA, C/D box 74)
- TPTE (transmembrane phosphatase with tensin homology)
- FFAR3 (free fatty acid receptor 3)
- BTNL3 (butyrophilin like 3)

Gene set: SHP-77
